Compound: CHEMBL421719
Species: Homo sapiens
Database: DSigDB
Evidence: Therapeutic Target Database

Inhibitor (6):
CACNA1D CACNA1C SCN11A KCNQ2 KCNQ3 CACNA1B
